Organism: Homo sapiens
Source: Harmonizome dataset TISSUES Text-mining Tissue Protein Expression Evidence Scores
Set type: tissue
Association: protein-tissue associations from automated text-mining of biomedical literature
Measurement: association by text-mining

Genes (202):
INS, KNG1, ALB, F3, PLAT, POMC, CCK, GCG, SERPINC1, PRL, SERPINF2, PGF, GNRH1, PLG, F2, NPPA, CALCA, PCNA, GOT1, CCKAR, IFI30, CRH, GOT2, F5, PTH,
MLX, ACE, IGF1, SST, AVP, BDKRB2, GHRL, TAC1, CSN1S1, LEP, NPY, EDN1, RRBP1, TNF, MPO, CHRFAM7A, GLB1, MMP9, GAST, HP, NOTCH1, F8, HPR, REN, PROS1,
HK2, ICAM1, PANK4, KRTAP1-3, SOD2, KRTAP1-1, PPY, VEPH1, VWF, MMP2, PXDNL, NOS3, PLEKHN1, CIMIP1, GH1, EDNRA, F10, CCKBR, FN1, HTR3A, BDKRB1, CCL2, ALPG, ALPL, ALPP,
TFPI, CORT, CPB2, OXTR, PDXK, EDN3, PYY, TIMP1, S100B, GHRH, SELP, TIMP2, GIP, BCAS2, IL1B, MGAM, AACS, PER3, IL6, TSPO, SMC5, UBE2D3, NUDT6, GRP, PLAU,
HBA2, PYCR1, OXT, SERPINE1, HDC, LARS1, PDZK1IP1, HBA1, ERF, FGF2, HMGB1, TDH, TACR1, LMO7, NPS, CRP, TNNI3, VIP, SLC22A20P, HTR2C, BANF2, NLRP12, ADM, HDAC10, EDNRB,
F9, SERPIND1, SELL, PTGFR, GPX5, AMY2A, GPX4, BCO1, TRH, ITGAM, ATAD3C, GPX1, FOS, TBXA2R, DNTT, ALDH4A1, NPPC, KLHL21, EXTL3, BET1, USH1G, PPBP, VCAM1, PNKD, CAT,
LUZP6, MLN, GPD1, PTCH1, TACR2, STX8, GLP1R, SLCO4A1, ZBTB17, NF1, ABCB1, FBL, IFITM2, DNAI1, CMA1, SLCO1C1, SORD, PSG8, TRDN, ARG2, RAB3D, IGFBP2, FABP3, TENM1, HAND1,
MTX1, RNASEH2A, TAC4, IER3, CRCP, EGR1, ENO2, DNAH8, KLB, SMUG1, TF, NYX, CGA, IL2, FGF1, TAGLN, NT5C, GGT1, HTR1D, HIF1A, SLC6A1, WT1, NMB, CYP3A4, PTGIR,
KCP, CLDN5

Gene list: jugular vein
Any of several large veins of the neck that drain blood from the head. (BRENDA Tissue and Enzyme Source Ontology, BTO_0001744)
